Organism: Homo sapiens
Source: ChEA3 tissue library, all tissues
Content: genes co-expressed with the factor in samples of this tissue

Co-expressed genes (300):
ZNF354A, EEF1B2P8, POM121L4P, HNRNPA3P13, TMX3, YEATS4, CLLU1-AS1, AP5M1, ADAM21P1, SAA3P, RP11-486B10.4, RPL7P35, OR8B7P, FAIM, AC138035.3, KLF12, ZNF221, RP11-113K21.1, GBA1LP, IGBP1P3, CGGBP1, ZNF236, RP11-1036E20.7, TAS2R20, PROSER2,
ACTG1P23, PUDP, RP11-374M1.10, LNPEP, P2RY14, MLLT10, TAF7, HMGB3P4, ABITRAM, RP11-101E5.7, TPM3P4, PGAM1P10, MCM6, ZBTB48, TNPO1P3, CEP95, SLC25A14P1, RP11-419N10.5, POC1B, RP11-98D18.7, ZNF181, ZNF544, ZNF557, HTR3C, MATK,
AC092664.1, AC010733.5, AC005517.3, SLED1, ZNF44, RP11-60E8.4, TTC14, CRLF3, GS1-115G20.2, EXO5, SETDB2, IL2, TRIT1, CLRN1, AL161905.1, MTCO1P1, RP11-632C17__A.1, CTC-498M16.3, DNM1P34, FAM120C, KRTAP5-1, OLA1P3, AQP11, NIPSNAP3B, RPL30P14,
MDM2, TCP10L3, MTERF3, IPO9, CYP4F35P, RP11-421K23.1, NACAP7, WDFY2, AC007395.4, KICS2, MDM4, SRMS, PWWP2A, CFAP68, EIF4EP3, PRDM2, ZNF391, CREBZF, RPS3AP25, RPL7P55, RPL11P5, RP3-408N23.4, RP11-347C18.4, FCF1P6, TRIM26,
RP11-79D8.2, MORF4L1P1, AC011242.5, NCBP2, MCMDC2, RP11-137J7.3, AC004980.9, RP11-705C15.2, EXOC3L2, HNRNPH2, RP11-453N18.1, ZNF773, ANKRD18DP, C4orf50, RSRC1, ZNF549, TRMT44, GALNTL5, ERVV-2, ZNF124, DNTTIP2, AL023806.1, GGNBP1, CLEC4C, RP11-69L16.5,
ZNF814, CTD-3006G17.2, RP11-545A16.3, RP11-472F14.4, ZNF577, RP11-668G10.2, CDC42SE2, TIGD1, RP11-390G14.1, TMCC1, MBD1, IL3, HELB, CHMP1B2P, DENND6A, SNX18P26, FNBP1, RPL23AP20, ALG1L15P, LRIG2, ZNF776, RAB3IP, SNX5, SLC35G3, CTC-451P13.1,
CECR7, ZNF823, GAPT, PKMP1, CSAG4, CLK1, ELMO2P1, KMT2E, RPL6P8, RPL12P41, CBR3, RP11-678L1.1, SLC17A1, PSMC5, NFYC, RPS11P5, VSTM1, RP11-10O17.1, HOXA2, BTRC, RP11-959F10.5, KRT16P1, ZNF451, ZNF37A, PTGER4,
RPS3AP5, ARMH4, OFD1P6Y, USP33, USF3, LINC00933, NPAP1P3, NGLY1, SUPT3H, RPL31P58, NME8, IGFL4, ZNF551, DPF2, USP3, PON3, IRAG2, ATP5PBP1, RNF138, CCNDBP1, CHKB, ZNF788P, GOLGA6L9, ZCRB1, RP11-551L14.4,
RAB8B, CTA-253N17.1, RP11-801G16.2, GINS4, CTD-2245F17.3, RP11-141C7.3, ZNF605, CRYZL1, GPBP1, GTF2IP5, AC116050.1, RP11-569D9.5, NPAP1, CEACAM4, RP5-1132H15.3, EGFL7, C2orf92, RGPD2, RP11-646I6.3, ZNF260, PTPN2, ANKRD20A19P, RRN3P1, BTF3P13, EPC1,
SLFN12L, HMGB2P1, RP11-15B24.5, LHFPL5, SPECC1L, ZNF486, SGK3, SCMH1, RP11-366M4.11, RP4-800G7.1, BKGD, MAP2K1P1, XPO4, ZNF559, ZNF418, ARHGAP9, ZWINT, ERVK3-1, ZNF670-ZNF695, CTC-250P20.2, CFAP69, ZNF98, RP3-486I3.4, SOX5, CROCCP2,
RP11-19N8.2, ANKRD44, NPIPB11, ATP5PDP2, ATAD2B, GSTO2, ELF2, PRKCQ, USP15, SHC4, RPS3A, AF196972.4, ZNF658B, SYNE3, WDR5B, AC010468.1, AACSP1, RP11-101O6.2, AC008072.1, DDX11L8, FGFR1OP2, RPL7P32, SNX29P2, WASHC4, SAP130,
SSX4, SSX4B, DNAJB13, ZNF676, MTCO1P14, RP11-462B18.1, TRIM60P14, CENPVL3, ZKSCAN8, DEFB122, TRIP4, PTBP2, CTD-2561J22.1, RP11-428G5.7, C6orf62, GAS2L1P2, CYB5R4, POTEB, CCDC117, ZNF195, RP11-512F24.1, ZNF492, ZFPM2, H2AC10P, LY75-CD302

Transcription factor: ZNF586 (zinc finger protein 586)
